Kinase: VRK2 (VRK serine/threonine kinase 2)
Species: Homo sapiens
Database: PTMsigDB
Category: kinase substrate sites curated by PhosphoSitePlus

Substrates and sites (6):
- BANF1 (barrier to autointegration nuclear assembly factor 1): S4; T3; T2
- COIL (coilin): S184
- DTNBP1 (dystrobrevin binding protein 1): S299; S297
- IKBKB (inhibitor of nuclear factor kappa B kinase subunit beta): S177; S181
- PLK1 (polo like kinase 1): T210
- USP25 (ubiquitin specific peptidase 25): T680; S745; T727
